Transcription factor: ZBTB41 (zinc finger and BTB domain containing 41)
Species: Homo sapiens
Database: ChEA3 tissue library, adipose
Content: genes co-expressed with the factor in samples of this tissue

Co-expressed genes (300):
PTAR1 ITCH SOCS4 WASHC4 KLHL28 HCFC2 ZNF148 APPL1 RB1CC1 ARHGAP12 APPBP2 ANKIB1 SMARCAD1 LMBRD2 DNAJB14 LTN1 CUL5 KRR1 ZNF354C ARL5A SMAD5 TRIM23 ZBTB11 MIB1 ACAP2
STAM2 EXOC5 TBL1XR1 TBC1D23 MYNN TMEM106B OSBPL8 PRKD3 ZZZ3 TOGARAM1 PDS5A SKIC3 USP45 ZMYM1 CHIC1 MAP3K2 RAB3GAP2 SLC26A2 NAA30 ARB2A N4BP2 ZNF770 EXOC8 CHM RBAK
ATL3 SNX14 KIDINS220 FKTN FNIP1 ZNF12 ATE1 SPAST TAF2 DCAF17 DENND1B ATP11C KIAA1586 SOCS6 ATF2 ZDBF2 TASOR EDEM3 DNAJC13 FHIP2A XPO4 PRPF40A CDC27 CAND1 STAG1
TRAPPC11 BLTP3B YES1 FBXO28 MINDY2 ETAA1 XIAP ZFR DNAJC24 ZBTB6 UTP23 VPS41 FNDC3A ZBTB1 AGPS PIBF1 CPNE3 TBK1 INTS2 EFR3A SIKE1 DIS3 BRWD1 ANKRD13C ARHGAP5
TRMT5 PPIL4 MKLN1 CAMSAP2 ZBTB33 LIN54 TMEM65 CMTR2 RNASEL TBC1D12 TBCEL ATG2B G2E3 ZNF654 TRPM7 NCKAP1 DCP2 PIKFYVE ZNF451 ZBTB44 ZNF776 USP38 VEZT MAP3K7 TMEM161B
PIK3CA FBXO38 ZBTB24 TPP2 DZIP3 POLK DMXL1 SLC30A1 ZNF24 ZFYVE16 MTREX VPS13A CLOCK ELMOD2 CCNT1 AQR SEL1L SAMD8 LRP6 TMEM181 FEM1C RLIM ZNF615 ZBTB38 SLK
SENP6 PLEKHA8 ZNF501 NEK1 LARP1B LRRC58 SLC39A10 VPS50 RIF1 RAB8B SRPK2 UBE3A PDP1 JMY CDC40 ATP6V1C1 ASB7 SMC5 SLC30A9 FOXN2 TMTC3 TMX3 CLCN3 FBXO34 IPMK
PHF20L1 ZNF197 RELCH ZFYVE9 ATP11B TTC33 UBR1 RAB33B SETX ZNF644 ZDHHC21 EFCAB7 AKAP11 MIS18BP1 XRN1 WDR5B FBXL4 SLC35A5 SWT1 SPAG9 BCLAF1 ABHD13 MAPK8 RC3H2 VIRMA
WDR44 USP47 ZNF680 C2orf69 MAN1A2 CEP290 CHUK HAUS6 GXYLT1 PCGF5 CEP44 DDX6 FPGT UBA6 SMAD4 ZNF441 ARL5B TTC21B DCUN1D4 DPY19L3 UFL1 AKAP10 BBS7 KLHL9 PIK3C2A
SDAD1 AVL9 GALNT4 OTUD6B ZNF841 ZBTB34 VCPIP1 BTAF1 ZNF800 LRRC40 ANGEL2 SCAF11 RPS6KC1 PALS1 MSANTD4 PKN2 BNIP2 USO1 ATAD1 PWWP2A AP4E1 SKIL TRIM2 RAB3GAP1 FRS2
ELP2 AP1AR PPP4R2 DPP8 MOB1B EEA1 IKZF2 CEP120 SLC35F5 UBR3 TAF1B MIER3 KLHL24 RASA2 SETD7 DPY19L4 RBM27 VPS8 APH1B BBX TTC3 MTX3 MAN2A1 UBE4A RO60
DHFR2 TRIP12 PUS10 ZNF84 DNAJC3 CEP162 LCA5 TNKS PDIK1L PPP1CB MATR3 PPIP5K2 ZNF616 ZDHHC20 TRIQK ZNF624 ERCC6L2 ZNF484 SRFBP1 NOC3L CHML CLTC SREK1IP1 FBXO30 PGGT1B
